vascular endothelial cell line
Homo sapiens, Harmonizome dataset TISSUES Text-mining Tissue Protein Expression Evidence Scores

Set type: tissue
Association: protein-tissue associations from automated text-mining of biomedical literature
Measurement: association by text-mining

Genes (367):
ATR, CLDN5, ICAM1, VCAM1, CDH5, SELE, OCLN, TJP1, TNF, B3GALNT1, TMEM207, AKT1, TOX2, CAV1, ENKUR, NOS3, ST8SIA2, HAS1, MMP9, CCL2, VEGFA, IL1B, RAC3, EGFL6, RAC1,
GPR4, IMP3, TJP2, ABCB1, CXCL8, MMP2, STX1A, KDR, PLAT, ABCA10, RPSA, PTK2, ITGA4, ESAM, VWF, HNRNPAB, STX2, SEBOX, CTTN, FN1, NOX4, SECTM1, HSP90B1, VASP, CD44,
ABCA6, PLEC, CXCL12, CCL3, NOX1, SELP, BDKRB1, FLT1, CXCL10, MARVELD2, ABCC1, SRC, ABCA5, DYRK3, NOX3, PLG, MRPS7, SUCNR1, CASP3, F11R, EDN1, HBA1, TIMP1, PLB1, CCR5,
SERPINE1, HBA2, SLC2A1, AMOTL1, TAT, ABCG2, PRKCA, CTSA, CXCL1, AIFM1, CLDN12, ABCA8, AGER, CYP2U1, ALB, IL6, A4GALT, CPM, TIMP2, JUN, CD34, PIN4, VEGFD, RAB35, TFRC,
PXN, ARPC2, SOD2, CAT, GPS2, APOBEC3A, CD36, NR1I3, PKIA, ARHGEF2, SLC25A16, HIF1A, HOXD8, CLEC4M, ABCC4, HOXD1, RPL7A, MAP3K10, PAK1, ANGPT2, ETS1, MYLK3, CXCR3, MYL11, TNFAIP8,
CXCL11, TOX, IRF1, CCL5, MAPKAPK2, MMP1, CCR3, ABCC3, GCH1, B3GALT4, SLC15A3, CLPB, SERPINA10, PTK2B, PRRX1, ELMO1, EZR, CD4, NINJ1, KNG1, TEAD4, SPOCK1, APOBEC3B, EGR1, FGF16,
NSL1, ALCAM, MBTPS1, ANGPTL4, DECR1, STAT3, SLC22A4, HABP2, MYL12B, RTKN, ANGPT1, BDKRB2, FGF2, PDE2A, PROS1, EEA1, ITGA9, MYLK, SCARB1, ESM1, MEIS2, F3, AQP4, NR3C2, FERMT1,
BEND3, SLC15A4, SLC29A1, RIPK1, STXBP3, HOXD3, RNASEH2A, STAT1, HOXD4, LYVE1, HLX, TOMM40, STK25, LAMA4, SLC4A4, PDE4A, NQO1, C1QBP, CNR2, IFNB1, CLDN3, PARP1, ANXA2, ABCA2, TPM4,
CSF2, DLX4, SCARB2, ULBP3, EPHA2, EPAS1, CPD, EFNA3, TLR4, F8, CXCL16, HOXD10, HLA-E, CTNND1, CDC42, HSP90AA1, PINK1, ABCC5, ADAM19, C1QB, FECH, CIITA, TLX1, IL1A, NFKBIA,
ROBO4, IARS1, JUP, SLC38A1, ABCA3, MIR10B, WEE1, CARD16, SLC37A4, MCL1, ST3GAL1, FABP5, ELL, CNMD, GPR55, EDN3, MMP7, SLC27A1, NFE2L2, SSTR3, H2AX, ARL6IP5, IDO1, SLC29A2, DHH,
OR10T2, ELAVL1, CYBA, ATM, IGF1R, HTR2A, CD47, S100A10, TXNL1, CLDN16, PTPRB, MIR210, RARB, RNASE2, SLC25A20, KCNN3, PDE3B, CXCL2, IL18, ERVW-1, ABCC6, VAV2, WNT3, MAP3K11, NFKBIB,
CXCL5, ZYX, UGCG, MAEA, IGF1, EPHB4, HMOX1, NOX5, BHLHE22, SPTAN1, SELL, SMO, IKBKB, STX3, PROX1, EFNB2, TNS1, BIRC3, OXTR, IHH, EGLN3, NR1I2, ADM2, ENTPD2, VEGFC,
CX3CL1, DICER1, SPHK2, KLF2, STX4, ID1, GLI1, FADD, NRCAM, SCNN1A, HBEGF, C1R, DUSP6, PROCR, GHRHR, P2RY6, SGPL1, BECN1, C1S, PNPLA2, RARS1, TXNRD1, ARRB2, MAP3K5, PRTN3,
DNM1, PPP1R14A, WT1, TF, IKBKG, ARHGEF12, CTSD, PTCH1, ICAM2, TP53, CALCRL, TXN, MAPK1, STIM1, PDPN, TWIST1, DHFR, CSN3, ARRB1, CCL11, MSN, TNFAIP3, SLC1A1, MET, AVPR2,
ADORA2A, IRF7, SLC7A5, SPHK1, INHA, ICAM3, CCL22, MTOR, GPC1, THBD, BMPR2, SDC2, CXCL13, PDGFB, LDLR, TERT, MDK
